Organism: Homo sapiens
Source: DSigDB
Evidence: approved drug, PubChem bioassay activity

Targets (1):
- TDP1 (tyrosyl-DNA phosphodiesterase 1): Potency 26.6086 uM

Compound: flurazepam
